Organism: Mus musculus
Source: MSigDB 2026.2.Mm, Mammalian Phenotype Ontology

Members (42):
- Adtrp (androgen dependent TFPI regulating protein)
- Agr2 (anterior gradient 2)
- C3 (complement component 3)
- Ccr1 (C-C motif chemokine receptor 1)
- Cd44 (CD44 antigen)
- Chst15 (carbohydrate sulfotransferase 15)
- Cpa3 (carboxypeptidase A3, mast cell)
- Dsg3 (desmoglein 3)
- Enpp3 (ectonucleotide pyrophosphatase/phosphodiesterase 3)
- Fbn1 (fibrillin 1)
- Gab2 (growth factor receptor bound protein 2-associated protein 2)
- Hdc (histidine decarboxylase)
- Il3 (interleukin 3)
- Il5 (interleukin 5)
- Il9 (interleukin 9)
- Itgb7 (integrin beta 7)
- Kit (Kit proto-oncogene receptor tyrosine kinase)
- Kitl (kit ligand)
- Lyn (Lyn proto-oncogene, Src family tyrosine kinase)
- Lyst (lysosomal trafficking regulator)
- Map3k14 (mitogen-activated protein kinase kinase kinase 14)
- Mcemp1 (mast cell expressed membrane protein 1)
- Mcpt1 (mast cell protease 1)
- Mitf (melanogenesis associated transcription factor)
- Ndst2 (N-deacetylase/N-sulfotransferase (heparan glucosaminyl) 2)
- Nfatc2ip (nuclear factor of activated T cells, cytoplasmic, calcineurin dependent 2 interacting protein)
- Pla2g3 (phospholipase A2, group III)
- Pla2g4a (phospholipase A2, group IVA (cytosolic, calcium-dependent))
- Prss57 (serine protease 57)
- Ptgdr (prostaglandin D receptor)
- Ptgds (prostaglandin D2 synthase (brain))
- Rabgef1 (RAB guanine nucleotide exchange factor (GEF) 1)
- Sele (selectin, endothelial cell)
- Selp (selectin, platelet)
- Sharpin (SHANK-associated RH domain interacting protein)
- Spred1 (sprouty protein with EVH-1 domain 1, related sequence)
- Srgn (serglycin)
- Stat5a (signal transducer and activator of transcription 5A)
- Stat6 (signal transducer and activator of transcription 6)
- Tpsab1 (tryptase alpha/beta 1)
- Tpsb2 (tryptase beta 2)
- Was (Wiskott-Aldrich syndrome)

Gene set: MP_ABNORMAL_MAST_CELL_MORPHOLOGY
any structural anomaly of a cell that is found in almost all tissues, containing numerous basophilic granules and capable of releasing large amounts of histamine and heparin upon activation
Exact source: MP:0000359
